Organism: Homo sapiens
Source: DisGeNET, all sources
Class: Disease or Syndrome

Score 0.3 or more (5):
PAX6, SPINT2, SALL2, FZD5, ABCB6

Score 0.1 to 0.3 (22):
PAX2, ACTB, ACTG1, DDX11, FOXE3, IGBP1, PMM2, SMO, TFAP2A, NAA10, RPGRIP1L, NIPBL, SH2B1, C2CD3, ELP4, TMEM216, BCOR, KIF26B, INPP5E, SALL4, CC2D2A, TMEM67

Score below 0.1, mostly text-mined (3):
CD38, ODC1, SLC25A21

Disease: Coloboma of optic disc
UMLS: C0155299
